Therapeutic Target Database, successful target

Drugs by highest clinical status
Approved: MK-8228 (inhibitor)

Function: Component of the terminase, molecular motor that packages genomic DNA in empty capsid during assembly.
Class: Herpesviridae UL28
Synonyms: UL56; Tripartite terminase subunit UL28 homolog; TRM1; Protein HFLF0
Gene: CMV TRM1
Target: Cytomegalovirus Terminase UL56 (CMV TRM1)
